Organism: Homo sapiens
Source: miEAA, NPInter mature

microRNAs (196):
hsa-miR-548c-3p, hsa-miR-369-3p, hsa-miR-570-3p, hsa-miR-520e-3p, hsa-miR-98-5p, hsa-miR-21-3p, hsa-miR-376a-3p, hsa-miR-518d-3p, hsa-miR-520d-3p, hsa-miR-3170, hsa-miR-944, hsa-miR-29a-3p, hsa-miR-576-3p, hsa-miR-192-3p, hsa-miR-4328, hsa-miR-34a-3p, hsa-miR-1178-3p, hsa-miR-488-3p, hsa-miR-515-3p, hsa-miR-142-3p, hsa-miR-1972, hsa-miR-4269, hsa-miR-219a-1-3p, hsa-miR-410-3p, hsa-miR-1208,
hsa-miR-1323, hsa-miR-195-3p, hsa-miR-320b, hsa-miR-30e-3p, hsa-miR-526b-3p, hsa-miR-1257, hsa-miR-548m, hsa-miR-518a-3p, hsa-miR-516a-3p, hsa-miR-3157-5p, hsa-miR-586, hsa-miR-4325, hsa-miR-141-3p, hsa-miR-605-5p, hsa-miR-124-3p, hsa-miR-502-3p, hsa-miR-140-3p, hsa-miR-589-3p, hsa-miR-2114-3p, hsa-miR-616-3p, hsa-miR-3163, hsa-miR-302b-3p, hsa-miR-628-3p, hsa-miR-548f-3p, hsa-miR-1264,
hsa-miR-633, hsa-miR-216b-5p, hsa-miR-548l, hsa-miR-654-3p, hsa-miR-362-3p, hsa-miR-16-2-3p, hsa-miR-217-5p, hsa-miR-181d-5p, hsa-miR-922, hsa-miR-374a-3p, hsa-miR-873-5p, hsa-miR-519c-3p, hsa-miR-373-3p, hsa-miR-93-3p, hsa-miR-144-3p, hsa-miR-181c-3p, hsa-miR-1283, hsa-miR-7-2-3p, hsa-miR-202-3p, hsa-miR-92a-1-5p, hsa-miR-320c, hsa-miR-30b-3p, hsa-miR-3120-3p, hsa-miR-1269a, hsa-miR-337-3p,
hsa-miR-524-3p, hsa-miR-562, hsa-miR-548j-5p, hsa-miR-320d, hsa-miR-4264, hsa-miR-15b-3p, hsa-miR-148a-3p, hsa-miR-1324, hsa-miR-20a-3p, hsa-miR-660-5p, hsa-miR-3127-5p, hsa-miR-2052, hsa-miR-223-3p, hsa-miR-493-3p, hsa-miR-545-3p, hsa-miR-877-3p, hsa-miR-381-3p, hsa-miR-499a-3p, hsa-miR-302a-3p, hsa-miR-513b-5p, hsa-miR-1260b, hsa-miR-331-3p, hsa-miR-548o-3p, hsa-miR-1468-5p, hsa-miR-3136-5p,
hsa-miR-9-3p, hsa-miR-548i, hsa-miR-16-1-3p, hsa-miR-3144-3p, hsa-miR-497-3p, hsa-miR-641, hsa-miR-30a-3p, hsa-miR-409-3p, hsa-miR-1276, hsa-miR-137-3p, hsa-miR-1224-3p, hsa-miR-548e-3p, hsa-miR-191-3p, hsa-miR-376b-3p, hsa-miR-940, hsa-miR-520a-3p, hsa-miR-548a-3p, hsa-miR-302e, hsa-miR-3133, hsa-miR-3146, hsa-miR-2053, hsa-miR-3121-3p, hsa-miR-424-3p, hsa-miR-655-3p, hsa-miR-145-3p,
hsa-miR-1260a, hsa-miR-548b-3p, hsa-miR-181b-5p, hsa-miR-7-1-3p, hsa-miR-181a-3p, hsa-miR-34c-3p, hsa-miR-520c-3p, hsa-miR-150-3p, hsa-miR-607, hsa-miR-3171, hsa-miR-1278, hsa-miR-182-3p, hsa-miR-302c-3p, hsa-miR-3065-3p, hsa-miR-1197, hsa-miR-218-1-3p, hsa-miR-183-3p, hsa-miR-1288-3p, hsa-miR-3140-3p, hsa-miR-621, hsa-miR-200c-3p, hsa-miR-548d-3p, hsa-miR-519a-3p, hsa-miR-200b-3p, hsa-miR-222-3p,
hsa-miR-568, hsa-miR-590-3p, hsa-miR-1179, hsa-miR-193a-3p, hsa-miR-1304-5p, hsa-miR-372-3p, hsa-miR-647, hsa-miR-4262, hsa-miR-15a-3p, hsa-miR-330-3p, hsa-miR-3148, hsa-miR-200a-3p, hsa-miR-4257, hsa-miR-518f-3p, hsa-miR-2054, hsa-miR-466, hsa-miR-553, hsa-miR-186-3p, hsa-miR-520b-3p, hsa-miR-320a-3p, hsa-miR-640, hsa-miR-2115-3p, hsa-miR-4310, hsa-miR-650, hsa-miR-302d-3p,
hsa-miR-377-3p, hsa-miR-517-5p, hsa-miR-512-3p, hsa-miR-624-3p, hsa-miR-448, hsa-miR-518c-3p, hsa-miR-105-3p, hsa-miR-618, hsa-miR-500b-5p, hsa-miR-193b-3p, hsa-miR-4291, hsa-miR-548a-5p, hsa-miR-371a-3p, hsa-miR-603, hsa-miR-519b-3p, hsa-miR-4263, hsa-miR-4280, hsa-miR-4311, hsa-miR-455-3p, hsa-miR-539-5p, hsa-miR-516b-3p

microRNA set: LAMP2
